Gene set: positive regulation of protein polymerization (GO:0032273)
Species: Caenorhabditis elegans
Database: WormEnrichr library Coexpression Predicted GO Biological Process 2018
Set type: genes predicted for the term from their co-expression with genes already linked to it

Genes (182):
nhr-25, ceh-88, ldb-1, sup-12, lgl-1, gid-2, cpna-5, lin-59, arx-5, cnt-2, zfp-1, shn-1, syd-2, col-76, stn-1, ift-81, mig-15, rho-1, rpl-11.2, dep-1, cap-1, zfp-3, pat-4, tli-1, asd-2,
rgl-1, let-60, unc-6, vab-9, tsp-14, unc-84, csnk-1, dyf-19, rgs-1, apb-1, jph-1, snf-11, set-30, rab-14, cdk-14, F44A2.5, pros-1, sdpn-1, ptp-3, exc-9, magi-1, jnk-1, dys-1, gldi-7, sup-37,
unc-44, sem-4, rhgf-2, fmi-1, bicd-1, mlc-5, his-71, grdn-1, cmk-1, mbk-2, rab-6.2, jac-1, let-526, dyc-1, acy-1, hbl-1, C17H11.6, efn-2, dlg-1, unc-83, sel-7, kal-1, F40F9.10, ceh-20, unc-112,
hlh-30, nab-1, elt-6, zag-1, aex-3, nhr-3, lgg-2, sdn-1, Y67D8C.9, pptr-1, col-121, rps-27, dct-1, snf-1, aqp-2, unc-129, mab-5, vab-3, sax-3, sox-3, cst-1, tni-1, nsy-4, ttx-1, F43B10.1,
unc-5, unc-43, mapk-15, F14B4.1, alg-1, chw-1, zfh-2, kpc-1, ajm-1, unc-70, lrch-1, rrc-1, kin-20, cog-1, eat-16, mvk-1, smp-1, syg-2, sek-1, Y82E9BR.14, cmd-1, dpy-27, ccb-1, uig-1, lgc-55,
pmk-3, marc-4, unc-115, jmjd-3.1, crb-1, sad-1, frm-3, plx-2, gtf-2A2, rab-19, twk-11, gei-4, tnt-3, rcan-1, ceh-48, lin-17, goa-1, cwn-2, unc-108, mig-10, atf-2, unc-97, dsh-1, fos-1, egl-19,
egl-30, rfip-1, lin-1, gpb-1, ric-3, unc-33, hst-3.2, toca-1, emre-1, klc-2, hlb-1, W05B10.4, slo-1, syd-1, exc-7, F47G4.4, lin-39, ntl-2.1, rps-21, cwn-1, col-165, apl-1, atgp-1, daf-19, syg-1,
spc-1, ftt-2, atat-2, madd-2, dpy-17, lit-1, rei-2
